Organism: Homo sapiens
Source: Harmonizome dataset TargetScan Predicted Nonconserved microRNA Targets
Set type: microRNA
Association: target gene-microRNA associations predicted using nonconserved miRNA seed sequences
Measurement: association by computational motif search

Genes (470):
RGS13 ZNF692 PDZRN3 MATCAP1 PLAG1 LUC7L2 FAM120A2P LRRC8B TSPYL5 L3HYPDH SPOCK3 IRF8 TEKT5 OIT3 PNN MBOAT1 MORC1 LXN DISC1 TFIP11 TXNL4A KIAA0825 DISP2 CAGE1 ST6GAL2
MTMR6 ARHGAP40 SRD5A3 DNAI7 UFL1 NOC3L SIPA1L1 TES ELOVL5 NDN EXOSC3 MSTN ECM2 ASB16-AS1 JADE1 IFT56 TNS4 AHI1 TEKT1 SP3 ZNF140 CXCL9 TOPORS RASGRP1 DSG3
BECN1 BDP1 SLC25A37 SEC61A2 APBA3 ESS2 CLIP4 PPA2 HAT1 VPS41 SLC27A6 ATIC RBFOX1 YIPF4 ERI2 ATP6V1D LOC728819 INKA2 PRKAR2B RTP4 ZNF644 DOCK11 BEX2 PLN TMEM17
SERINC1 ZNF620 RPL7 ADRA1A LIMS1 DDX4 NPHP1 CNOT11 ASCC3 MAP3K20 TRIM7 HORMAD1 PRPF39 TYW5 CYP11B1 SERP1 SERPINI1 ANKRD17 FAHD1 NAA16 PHYH PGAM5 PIP4P2 AKAP5 FANCF
RAB42 FOXR2 TRDMT1 FBXO27 SF3B1 PCMTD1 C14orf93 TMEM235 CCNG2 THUMPD2 PCDH7 BRMS1L UGGT2 ANKRD46 BRWD1 MAP4K5 ARHGEF10 GOT1 SVIL COL3A1 SOX15 GRAP TMEM126A MAEL ZNF557
PRKD3 AGMO ZDHHC21 TMEM165 LIMCH1 CREG2 CPA6 AARD DIAPH1 LDLRAD3 SLC22A2 WDR17 ACTR3B DDIT4 HNRNPU MZF1 DNAJA2 NOTCH2NLA FMN2 LENEP POMP PXK ZNF483 GIN1 ELL3
ZC2HC1A KCTD4 CYP17A1 GPC5 ZNF564 RNGTT MOSMO HNRNPA2B1 C12orf75 CST5 FAM8A1 CST2 GMCL1 DUSP6 INPP4A USP9X NKAIN2 UPF1 BRDT UGGT1 DUSP9 RPP30 PLSCR5 CD300A CCR2
NEDD9 CXCR2 DBT TMEM232 KCTD15 UNC13C SPIN3 MAML2 EFEMP1 ICE2 CENPC CST4 RNF220 TRIM37 ELK4 TDRD6 DHRS7B KIF20A PPHLN1 RPA2 NUFIP1 ABCC9 SUSD1 STK17A SERPINB9
HSPA2 CTSC EBF3 GRIN2A GGPS1 EML6 BAIAP2L1 GABRR1 MPHOSPH9 LIG4 SON TTC39B GFM2 ZNF14 GPR22 PRR27 ATP9B TERF1 RNASEL MAP1LC3B THAP1 SNAI2 ATG14 FLG PTPRR
RPS16 THUMPD1 CD36 SMIM12 SS18L1 ZNF471 LEF1 CST1 SLC6A15 MSANTD4 ADPRS ARHGEF6 AWAT2 TNPO1 ALG13 NRK MAP1LC3B2 ANP32B GHITM DOCK9 SHC3 MBP CCL23 APTX ENOX2
KPNA3 HAS2 CHRNA5 DNTTIP1 DYSF HIKESHI FRA10AC1 GALNS FAM218A CASP14 PABPC3 KMT5B PBRM1 VBP1 HDAC8 CCDC190 GLDN PTGS1 GRIP1 KBTBD3 RFK ARL13B TMEM196 SPMIP2 SALL3
RPS4Y1 IFNAR2 CASD1 LRP6 GRIA4 AICDA PASK SEC63 ZBTB5 NRCAM SLC5A12 CDH18 EPS15L1 AK3 THNSL1 ANOS1 ZFP1 ACTR2 LCP2 C21orf91 DPY19L1 WBP11 TENT4B CENPU TLR1
TBX1 VMA22 PPP1R3D SPART MACO1 GJA1 CD1E GCNT4 FYB2 NTS TENT2 VWA5A GPALPP1 GPR75 CFHR5 STAM2 ZMAT1 SYT10 MORN4 MTX2 CTSV ALG2 CNTRL FAM180A HOMER1
TLL1 BRAP MRPS23 MRGPRX2 STAT5A NAP1L3 SMIM9 GNPTG CATSPERT PFKM MACF1 RRP15 MICU3 TIGD3 OLFM3 TNFSF15 LOC100132146 KLHL9 SAR1A PTGS2 KLRD1 WDR6 MTCL1 RNF146 PURA
NXF5 GPR82 POP1 CEP95 SLC25A26 NPEPPS XPOT OOSP2 ZFR RAB11FIP2 PLCE1 SLC25A30 MED23 SEL1L2 SLC17A8 FBXL3 PER2 IMMP2L SPRY2 SLC18A2 ATF6 CYP51A1 FUBP1 CLDN10 SHPRH
LYRM7 ATP6V1G1 TRMT11 DIPK1A DCLK1 YWHAE DENND2D ZNF23 PSMD8 UBQLN4 KIF3A WDR48 TOX4 SCP2 ARMCX3 B4GALT4 ZNF470 PCDH11Y PCDH11X PGRMC2 SHROOM4 USP49 TUBA4A CNIH1 SH3GLB1
BBIP1 FAM124B LRRC10 KCNG3 C6orf132 NFE2L3 ATP5MC3 CDC42 TYR GPRIN3 KLHDC1 PHYHIPL C3orf70 CRY1 HHIP TP53BP2 TDRD3 KSR1 NETO1 DLAT ENDOU ADAM22 ZNF516 HECTD2 TMOD3
SUN1 HCFC2 ARSK CREB3L2 CKS2 WDR35 TMEM87B TENM1 EIF3A YTHDF1 MAP6 SECISBP2L GTF2F2 MYOM1 RNF111 EREG PABPC1 BZW1 MTFR1 PSMA8 SNRK CDS1 PHKA2 DEPDC4 PDP2
RBM47 ITPR1 HHEX CDK13 RPIA ADAT2 CHORDC1 REP15 ZNF142 FAM76B TMEM64 RNF222 TMX1 HERPUD1 TMEM212 PLEKHG1 COMMD6 NPR3 HLTF ZZZ3

Gene list: hsa-miR-4676-3p
Link: http://www.targetscan.org/cgi-bin/targetscan/vert_70/targetscan.cgi?mirg=hsa-miR-4676-3p
